# autoimmune lymphoproliferative syndrome type 4

Organism: Xenopus laevis
Source: Alliance of Genome Resources disease annotations
Evidence codes: IEA electronic annotation

An autoimmune lymphoproliferative syndrome that has material basis in somatic mutation in the NRAS gene or the KRAS gene on chromosome 12p12.

Associated genes (1):
- nras.L (neuroblastoma RAS viral (v-ras) oncogene homolog L homeolog): implicated via orthology, IEA based on NRAS (Hsa)

Identifier: DOID:0110117
Synonyms: ALPS4; ALPS type 4; ALPS type IV; autoimmune lymphoproliferative syndrome type IV; RALD; RAS-associated autoimmune leukoproliferative disease
Parent terms: is a autosomal dominant disease; is a autoimmune lymphoproliferative syndrome
